# vii

Organism: Homo sapiens
Source: Harmonizome dataset GeneRIF Biological Term Annotations
Set type: biological term
Association: gene-biological term associations from literature-supported statements describing functions of genes
Measurement: association by literature curation

Genes (47):
- ACE (angiotensin I converting enzyme)
- ADCY7 (adenylate cyclase 7)
- ADRB2 (adrenoceptor beta 2)
- ANXA7 (annexin A7)
- APOA5 (apolipoprotein A5)
- BDNF (brain derived neurotrophic factor)
- BMP1 (bone morphogenetic protein 1)
- C5AR1 (complement C5a receptor 1)
- CA7 (carbonic anhydrase 7)
- COL7A1 (collagen type VII alpha 1 chain)
- CRTAP (cartilage associated protein)
- CXADR (CXADR cell adhesion molecule)
- EGFR (epidermal growth factor receptor)
- F10 (coagulation factor X)
- F3 (coagulation factor III, tissue factor)
- F5 (coagulation factor V)
- F7 (coagulation factor VII)
- FFAR2 (free fatty acid receptor 2)
- FFAR3 (free fatty acid receptor 3)
- FGG (fibrinogen gamma chain)
- FUT4 (fucosyltransferase 4)
- FUT7 (fucosyltransferase 7)
- G6PD (glucose-6-phosphate dehydrogenase)
- GATA3 (GATA binding protein 3)
- GCKR (glucokinase regulator)
- GHSR (growth hormone secretagogue receptor)
- GPR39 (G protein-coupled receptor 39)
- GUSB (glucuronidase beta)
- HABP2 (hyaluronan binding protein 2)
- HNF4A (hepatocyte nuclear factor 4 alpha)
- HPSE (heparanase)
- MIA2 (MIA SH3 domain ER export factor 2)
- NTSR2 (neurotensin receptor 2)
- OPRD1 (opioid receptor delta 1)
- PDCD6 (programmed cell death 6)
- PDGFRB (platelet derived growth factor receptor beta)
- PREB (prolactin regulatory element binding)
- PROC (protein C, inactivator of coagulation factors Va and VIIIa)
- PROZ (protein Z, vitamin K dependent plasma glycoprotein)
- SERPINE2 (serpin family E member 2)
- SET (SET nuclear proto-oncogene)
- SLC5A1 (solute carrier family 5 member 1)
- SLC9A1 (solute carrier family 9 member A1)
- STK38 (serine/threonine kinase 38)
- SYT7 (synaptotagmin 7)
- TGM2 (transglutaminase 2)
- ZPR1 (ZPR1 zinc finger)
